Compound: Kinome_1990
Species: Homo sapiens
Database: DSigDB
Evidence: kinase inhibitor profiling, Roche panel

Targets (1):
- MAPK14 (mitogen-activated protein kinase 14): Ki 1.58489 nM
